# SIX2 (SIX homeobox 2)

Organism: Homo sapiens
Source: ChEA3 tissue library, upper GI
Content: genes co-expressed with the factor in samples of this tissue

Co-expressed genes (300):
SIGLECL1, RPS4XP9, CTD-2587H24.1, RPL12P36, ATP5PBP1, RPL22P19, A1CF, ATP6V0E1P1, RPL7P36, SLC47A1, NUP210L, COL6A4P2, ZXDB, CNTNAP5, RPL36AP33, UBE2V1P2, EYA4, NBPF17P, SCAND3P1, FRG1BP, ZFP37, DYRK1B, CDC7, KCNK17, ART5,
RPL15P18, NBEAP1, ACKR1, C10orf88, AL590762.6, FAM180A, IFT70B, ZNF181, ZNF407, LGALS14, NSUN7, SSC5D, RPL12P33, USP27X, AC069542.1, GCNT7, TREH, RP11-963H4.2, CTH, SHOC1, CTD-2545M3.6, RPL23AP37, AC013429.5, LEP, HEMK2,
SPMIP11, RPS3AP44, AC006026.1, ZNRD2, COX19, SIX4, COL23A1, LMO2, PRKCA, OSGEP, SYT15, AL360294.1, CTRC, CACNB1, HOXA6, PABPC4L, ANKHD1, SUCO, RP11-526D8.11, RPL13AP20, TMED7-TICAM2, AC108925.1, MUSTN1, SLC31A2, TTC3P1,
NDUFA9, COASY, RPL5P24, FAM204A, RP11-460N11.2, ZFP62, CASP9, RPL21P116, PMS2P7, CTD-3092A11.1, MTCO3P21, RP11-179H18.5, PHTF1, FAHD2A, YY2, ZFP69, RP1-278E11.3, HNRNPA1P3, AL353898.1, ARL15, MIGA1, PINX1, BHMT, PDE8B, BX004987.1,
TUBB4A, RPL12P12, TMEM140, UTP11, RP11-340I6.4, SLC35A4, C3orf18, FAM169BP, PBOV1, GNPDA1, IGSF6, VPS37D, SLC35B1, IFRD1, SUCLG1, NUDT19, RPL23AP3, NANOS1, RP5-966M1.6, GABRA3, PTCHD1, AC009302.2, PPP1R8, EPHA3, RP11-310N16.1,
AC009022.1, CD6, RPL9P32, SLAIN2, CCDC178, TMEM183A, PIGK, RAB7B, IQCN, FIGNL1, SEMA4C, VPS26A, FOXJ3, RP1-190J20.2, PEX2, ARMCX6, HS1BP3, HIVEP3, XAGE5, CTB-102L5.4, SLC12A6, MRPL21, SVBP, ALDH1L2, FAM47E-STBD1,
RP11-23E10.4, GPR4, RP11-1021N1.1, LNP1, MOB2, LRRC74BNL, POP4, CLPX, RP11-48B14.1, FOLH1, UBAP1, WDR12, FBXO4, NPAP1, SLC22A25, MRPS30, EPG5, RPL35AP3, ZNF695, ZNF236, RP11-193E15.4, RSPRY1, RPL7P6, APOC1P1, ZNF254,
MEX3A, RFX5, CUL4B, LANCL2, PPP1R7, EXOSC3, SUSD1, IL23R, SMIM10L2A, DMGDH, PPP1R11, RPL34P31, OLFM3, AVPR1A, STRADA, C14orf39, EXOC2, SLC37A2, NEU1, AC066615.1, TAF10, BMPR2, ZNF671, ZNF208, PEX6,
SNX18, RP11-624L12.1, MAP7D3, ZIK1, AC010468.1, R3HCC1L, MAGEF1, SAYSD1, COX15, RPS28P7, OBSL1, PDLIM7, AC004692.5, BRAFP1, AC002075.4, VANGL2, NR2F1, DAP, PTDSS2, SEC23A, DCAF15, TWSG1, CTCF, ARMC6, MAPK8,
RAB13, TAF9, SPPL3, CTD-2369P2.12, RP11-313P13.4, RP11-1070B7.1, DENND6A, NSMCE2, COIL, RP11-99A14.1, FANCE, PFN1P2, RPL21P111, MRPL45, FCRL2, GCDH, C11orf96, PNPLA1, STK36, BDNF, CHEK2, ZIM3, PROC, MYLIP, PGAP1,
ENOX1, ACO2, SCARF2, ZNF732, RP11-12M9.3, UBXN4, AP3B1, SLTM, SDHAP3, UROD, RPL31, NOB1, PDCL, ARL17B, HPN, TEDC1, COL16A1, RP1-102E24.1, BUD13, LHFPL5, RAD1, RAP1GAP2, NOTCH2NLA, RPL9P7, MED1,
RPL10, TMEM175, CCN2, TCF3, LRRC34, PPIAP11, SLC29A3, VPS26C, NUDT18, MYSM1, MYBL1, RP11-644F5.17, YTHDC1, CTD-2528L19.3, MRPS23, ZNF134, FNBP4, LPAR1, CIAO3, AC008280.1, NOXRED1, PNRC2, RD3, EIF2A, RPL7P31
